L3MBTL2
Homo sapiens, miEAA, miRTarBase mature

microRNAs (7):
- hsa-miR-744-5p
- hsa-miR-484
- hsa-miR-6890-3p
- hsa-miR-4793-5p
- hsa-miR-8063
- hsa-miR-5587-5p
- hsa-miR-4668-3p
